# Lynch syndrome

Organism: Homo sapiens
Source: DISEASES (Jensen lab), knowledge channel; confidence from 1 to 5

A syndrome that is characterized by an increased risk for colon cancer and cancers of the endometrium, ovary, stomach, small intestine, hepatobiliary tract, urinary tract, brain, and skin and has material basis in mutation of mismatch repair genes that increases the risk of many types of cancers.

Genes annotated directly (3):
- MLH3 (mutL homolog 3): confidence 4, UniProtKB-KW
- PMS1 (PMS1 homolog 1, mismatch repair system component): confidence 4, UniProtKB-KW
- TGFBR2 (transforming growth factor beta receptor 2): confidence 4, UniProtKB-KW

Genes annotated directly: confidence 5, MedlinePlus | confidence 4, UniProtKB-KW (5):
- MSH6 (mutS homolog 6)
- MSH2 (mutS homolog 2)
- PMS2 (PMS1 homolog 2, mismatch repair system component)
- EPCAM (epithelial cell adhesion molecule)
- MLH1 (mutL homolog 1)

Identifier: DOID:3883
Synonyms: APC-mutation negative familial colorectal cancer; familial nonpolyposis colon cancer; hereditary defective mismatch repair syndrome; hereditary non-polyposis colon cancer; hereditary nonpolyposis colon cancer; Hereditary non-polyposis colon cancer syndrome
Parent terms: is a autosomal dominant disease; is a Hereditary Neoplastic Syndromes; is a Colorectal Neoplasms; is a DNA Repair-Deficiency Disorders
